Gene list: Yaba-like disease virus 38R protein (gene: 38R)
Species: Homo sapiens
Database: Enrichr library Virus-Host PPI P-HIPSTer 2020
Set type: human proteins that interact, or are predicted to interact, with a virus or viral protein
Resource: http://phipster.org/

Genes (9):
TOM1L2, GGA1, TOM1, HGS, GGA3, STAM2, TOM1L1, STAM, GGA2
